# purine nucleoside phosphorylase deficiency

Organism: Homo sapiens
Source: Alliance of Genome Resources disease annotations
Evidence codes: IAGP association of genotype and phenotype; IEA electronic annotation

A combined T cell and B cell immunodeficiency that is a rare autosomal recessive metabolic disorder that has material basis in mutation in the PNP gene and characterized mainly by decreased T-cell function.

Associated genes (1):
- PNP (purine nucleoside phosphorylase): implicated, IAGP | implicated via orthology, IEA based on Pnp (Mmu)

Identifier: DOID:5813
Synonyms: deficiency of inosine phosphorylase; IMMUNODEFICIENCY DUE TO PURINE NUCLEOSIDE PHOSPHORYLASE DEFICIENCY; nucleoside phosphorylase deficiency; PNP deficiency; PNP-RELATED DISORDER
Parent terms: is a autosomal recessive disease; is a combined T cell and B cell immunodeficiency; is a purine-pyrimidine metabolic disorder
